# alpha-2-plasmin inhibitor deficiency

Organism: Drosophila melanogaster
Source: Alliance of Genome Resources disease annotations
Evidence codes: IEA electronic annotation

A hemorrhagic disease that has material basis in mutation in the PLI gene. It is characterized by a hemorrhagic tendency presenting from childhood with prolonged bleeding and ecchymoses following minor trauma and spontaneous bleeding episodes.

Associated genes (1):
- Spn27A (Serpin 27A): implicated via orthology, IEA based on SERPINF2 (Hsa), Serpinf2 (Mmu)

Identifier: DOID:0060601
Synonyms: antiplasmin deficiency; anti-plasmin deficiency, congenital; antiplasmin deficiency, congenital; plasmin inhibitor deficiency; SERPINF2-related condition
Parent terms: is a autosomal recessive disease; is a hemorrhagic disease
